mmu-miR-199a-3p
Homo sapiens, miRecords validated targets

Validated targets (1):
- PTGS2 (prostaglandin-endoperoxide synthase 2): PMID 17848513
